Relations of Homo sapiens PTH2 in MSigDB transcription factor motif sets, through Pathway Commons

PTH2 has its expression controlled by BACH2; E4F1; EBF2; KLF12; MAZ; POU2F1; RFX1; TCF3; TLX2.